# autosomal recessive spinocerebellar ataxia 25

Organism: Saccharomyces cerevisiae S288C
Source: Alliance of Genome Resources disease annotations
Evidence codes: IEA electronic annotation; IMP mutant phenotype; ISS sequence or structural similarity

An autosomal recessive cerebellar ataxia that has material basis in homozygous mutation in the ATG5 gene on chromosome 6q21.

Associated genes (1):
- ATG5 (Atg5p): implicated via orthology, IEA based on ATG5 (Hsa) | implicated, IMP PMID:26812546; ISS based on ATG5 (Hsa) PMID:26812546

Identifier: DOID:0080259
Synonyms: SCAR25
Parent terms: is a autosomal recessive cerebellar ataxia
